mir379
Homo sapiens, Harmonizome dataset GeneRIF Biological Term Annotations

microRNA 379. microRNAs (miRNAs) are short (20-24 nt) non-coding RNAs that are involved in post-transcriptional regulation of gene expression in multicellular organisms by affecting both the stability and translation of mRNAs. miRNAs are transcribed by RNA polymerase II as part of capped and polyadenylated primary transcripts (pri-miRNAs) that can be either protein-coding or non-coding. The primary transcript is cleaved by the Drosha ribonuclease III enzyme to produce an approximately 70-nt stem-loop precursor miRNA (pre-miRNA), which is further cleaved by the cytoplasmic Dicer ribonuclease to generate the mature miRNA and antisense miRNA star (miRNA*) products. The mature miRNA is incorporated into a RNA-induced silencing complex (RISC), which recognizes target mRNAs through imperfect base pairing with the miRNA and most commonly results in translational inhibition or destabilization of the target mRNA. The RefSeq represents the predicted microRNA stem-loop. [provided by RefSeq, Sep 2009] (NCBI Entrez Gene Database, 494328)

Set type: biological term
Association: gene-biological term associations from literature-supported statements describing functions of genes
Measurement: association by literature curation

Genes (3):
- CCNB1 (cyclin B1)
- MIR379 (microRNA 379)
- ABCC2 (ATP binding cassette subfamily C member 2)
